Structure: tricuspid valve
Species: Mus musculus
Database: Alliance of Genome Resources curated wild-type expression
Identifier: EMAPA:17873
Parent terms: is a atrioventricular valve
Child terms with annotated genes: tricuspid valve leaflet (4)
Aspect: anatomical structure

Genes expressed here (41):
- Adamts19 (ADAM metallopeptidase with thrombospondin type 1 motif 19): (TS22, RNA in situ) PMID:31844321
- Col11a1 (collagen, type XI, alpha 1): (TS26, RNA in situ) PMID:17029294
- Col1a1 (collagen, type I, alpha 1): (TS26, immunohistochemistry) PMID:17029294; (TS25, RNA in situ) PMID:18816857; 1 more
- Col1a2 (collagen, type I, alpha 2): (TS27, immunohistochemistry) PMID:15162503; (TS26, immunohistochemistry) PMID:17029294
- Col3a1 (collagen, type III, alpha 1): (TS25, RNA in situ) PMID:18816857
- Col5a1 (collagen, type V, alpha 1): (TS26, immunohistochemistry) PMID:17029294
- Crip2 (cysteine rich protein 2): (TS21, immunohistochemistry) PMID:21601656
- Cyp26b1 (cytochrome P450, family 26, subfamily b, polypeptide 1): (TS21, RNA in situ) PMID:35364055; (TS26, RNA in situ) PMID:35364055; 1 more
- Cyp3a11 (cytochrome P450, family 3, subfamily a, polypeptide 11): (TS23, RNA in situ) PMID:21267068
- Eng (endoglin): (TS23, immunohistochemistry) PMID:33373688; (TS25, immunohistochemistry) PMID:33373688; 1 more
- Fam89b (family with sequence similarity 89, member B): (TS23, RNA in situ) PMID:21267068
- Fgfr2 (fibroblast growth factor receptor 2): (TS22, RNA in situ) PMID:8393815
- Flna (filamin, alpha): (TS28, immunohistochemistry) PMID:20549728; (TS25, immunohistochemistry) PMID:20549728
- Foxc1 (forkhead box C1): (TS27, knock-in reporter) PMID:10479458; (TS23, RNA in situ) PMID:10474162; 1 more
- Frzb (frizzled-related protein): (TS23, RNA in situ) PMID:21267068
- Gata6 (GATA binding protein 6): (TS23, immunohistochemistry) PMID:14516673
- Gnb4 (guanine nucleotide binding protein (G protein), beta 4): (TS23, RNA in situ) PMID:21267068
- H19 (H19, imprinted maternally expressed transcript): (TS27, RNA in situ) PMID:31678627
- Hapln1 (hyaluronan and proteoglycan link protein 1): (TS26, immunohistochemistry) PMID:21780244; (TS22, immunohistochemistry) PMID:17822691
- Itga6 (integrin alpha 6): (TS23, immunohistochemistry) PMID:9019241
- Itgb1 (integrin beta 1 (fibronectin receptor beta)): (TS23, RNA in situ) PMID:9019241; (TS21, immunohistochemistry) PMID:9019241
- Kcne1 (potassium voltage-gated channel, Isk-related subfamily, member 1): (TS21, knock-in reporter) PMID:12741710; (TS27, knock-in reporter) PMID:12741710
- Kcnj15 (potassium inwardly-rectifying channel, subfamily J, member 15): (TS23, RNA in situ) PMID:21267068
- Lrrcc1 (leucine rich repeat and coiled-coil domain containing 1): (TS23, RNA in situ) PMID:21267068
- Mxra8 (matrix-remodelling associated 8): (TS23, RNA in situ) PMID:21267068
- Nfatc1 (nuclear factor of activated T cells, cytoplasmic, calcineurin dependent 1): (TS21, immunohistochemistry) PMID:18418887
- Notch1 (notch 1): (TS22, immunohistochemistry) PMID:17685488
- Pdlim7 (PDZ and LIM domain 7): (TS26, knock-in reporter) PMID:24278323
- Pecam1 (platelet/endothelial cell adhesion molecule 1): (TS25, immunohistochemistry) PMID:33373688; (TS21, immunohistochemistry) PMID:33373688; 1 more
- Pitx2 (paired-like homeodomain transcription factor 2): (TS21, immunohistochemistry) PMID:25896281
- Postn (periostin, osteoblast specific factor): (TS28, immunohistochemistry) PMID:18313657; (TS24, immunohistochemistry) PMID:18313657; 4 more
- Rarg (retinoic acid receptor, gamma): (TS23, RNA in situ) PMID:21267068
- Smad2 (SMAD family member 2): (TS26, immunohistochemistry) PMID:21780244
- Smad3 (SMAD family member 3): (TS26, immunohistochemistry) PMID:21780244
- Snai2 (snail family zinc finger 2): (TS23, knock-in reporter) PMID:12552634
- Sox9 (SRY (sex determining region Y)-box 9): (TS21, RNA in situ) PMID:22546693; (TS27, immunohistochemistry) PMID:22046352
- Tbx20 (T-box 20): (TS25, RNA in situ) PMID:15162503
- Tcf21 (transcription factor 21): (TS21, RNA in situ) PMID:9545526
- Tgfbi (transforming growth factor, beta induced): (TS22, RNA in situ) PMID:15907457
- Ugdh (UDP-glucose dehydrogenase): (TS22, RNA in situ) PMID:22815472
- Vcan (versican): (TS27, RNA in situ) PMID:9734475; (TS22, immunohistochemistry) PMID:17822691; 1 more

Further genes annotated to more specific terms (1):
- Dcn (decorin)
